# PD228037

Organism: Homo sapiens
Source: Probes & Drugs

Targets (9):
- ALDH1A1 (aldehyde dehydrogenase 1 family member A1): biochemical pActivity 4.9
- ALOX15 (arachidonate 15-lipoxygenase): biochemical pActivity 4.4
- FTL (ferritin light chain): biochemical pActivity 4.95
- HPGD (15-hydroxyprostaglandin dehydrogenase): biochemical pActivity 4.55
- IMPA1 (inositol monophosphatase 1): biochemical pActivity 7.9
- KMT2A (lysine methyltransferase 2A): biochemical pActivity 5.0
- LEF: biochemical pActivity 4.8
- LMNA (lamin A/C): biochemical pActivity 4.8
- MEN1 (menin 1): biochemical pActivity 5.0
